Organism: Homo sapiens
Source: Gene Ontology annotations
Aspect: biological process
Evidence codes: IDA direct assay; IEA electronic annotation

Genes annotated directly (7):
- BCO1 (beta-carotene oxygenase 1): involved in, IEA
- BCO2 (beta-carotene oxygenase 2): involved in, IEA
- GGPS1 (geranylgeranyl diphosphate synthase 1): involved in, IDA PMID:10026212; IEA
- NME1 (NME/NM23 nucleoside diphosphate kinase 1): involved in, IDA PMID:10952986
- PDSS2 (decaprenyl diphosphate synthase subunit 2): involved in, IEA
- PHYH (phytanoyl-CoA 2-hydroxylase): involved in, IDA (occurs in liver) PMID:11555634
- PLPP6 (phospholipid phosphatase 6): involved in, IDA PMID:20110354

Further genes annotated to more specific terms (113):
- ABCA4 (ATP binding cassette subfamily A member 4)
- ADH1A (alcohol dehydrogenase 1A (class I), alpha polypeptide)
- ADH1B (alcohol dehydrogenase 1B (class I), beta polypeptide)
- ADH1C (alcohol dehydrogenase 1C (class I), gamma polypeptide)
- ADH4 (alcohol dehydrogenase 4 (class II), pi polypeptide)
- ADH6 (alcohol dehydrogenase 6 (class V))
- ADH7 (alcohol dehydrogenase 7 (class IV), mu or sigma polypeptide)
- AKR1B1 (aldo-keto reductase family 1 member B)
- AKR1B10 (aldo-keto reductase family 1 member B10)
- AKR1B15 (aldo-keto reductase family 1 member B15)
- AKR1C1 (aldo-keto reductase family 1 member C1)
- AKR1C3 (aldo-keto reductase family 1 member C3)
- AKR1C4 (aldo-keto reductase family 1 member C4)
- ALDH1A1 (aldehyde dehydrogenase 1 family member A1)
- ALDH1A2 (aldehyde dehydrogenase 1 family member A2)
- ALDH1A3 (aldehyde dehydrogenase 1 family member A3)
- ALDH3A2 (aldehyde dehydrogenase 3 family member A2)
- ALDH8A1 (aldehyde dehydrogenase 8 family member A1)
- AOX1 (aldehyde oxidase 1)
- APOE (apolipoprotein E)
- APOM (apolipoprotein M)
- AWAT2 (acyl-CoA wax alcohol acyltransferase 2)
- CEL (carboxyl ester lipase)
- CES1 (carboxylesterase 1)
- CES1P1 (carboxylesterase 1 pseudogene 1)
- CES2 (carboxylesterase 2)
- CLPS (colipase)
- COQ2 (coenzyme Q2, polyprenyltransferase)
- CRPPA (CDP-L-ribitol pyrophosphorylase A)
- CYP1A1 (cytochrome P450 family 1 subfamily A member 1)
- CYP1A2 (cytochrome P450 family 1 subfamily A member 2)
- CYP1B1 (cytochrome P450 family 1 subfamily B member 1)
- CYP26A1 (cytochrome P450 family 26 subfamily A member 1)
- CYP26B1 (cytochrome P450 family 26 subfamily B member 1)
- CYP26C1 (cytochrome P450 family 26 subfamily C member 1)
- CYP27C1 (cytochrome P450 family 27 subfamily C member 1)
- CYP2C18 (cytochrome P450 family 2 subfamily C member 18)
- CYP2C19 (cytochrome P450 family 2 subfamily C member 19)
- CYP2C8 (cytochrome P450 family 2 subfamily C member 8)
- CYP2C9 (cytochrome P450 family 2 subfamily C member 9)
- CYP2D6 (cytochrome P450 family 2 subfamily D member 6 (gene/pseudogene))
- CYP2E1 (cytochrome P450 family 2 subfamily E member 1)
- CYP2S1 (cytochrome P450 family 2 subfamily S member 1)
- CYP2W1 (cytochrome P450 family 2 subfamily W member 1)
- CYP3A4 (cytochrome P450 family 3 subfamily A member 4)
- CYP3A5 (cytochrome P450 family 3 subfamily A member 5)
- CYP3A7 (cytochrome P450 family 3 subfamily A member 7)
- CYP4V2 (cytochrome P450 family 4 subfamily V member 2)
- DGAT1 (diacylglycerol O-acyltransferase 1)
- DGAT2 (diacylglycerol O-acyltransferase 2)
- DHDDS (dehydrodolichyl diphosphate synthase subunit)
- DHRS3 (dehydrogenase/reductase 3)
- DHRS4 (dehydrogenase/reductase 4)
- DHRS4L1 (dehydrogenase/reductase 4 like 1 (pseudogene))
- DHRS4L2 (dehydrogenase/reductase 4 like 2)
- DHRS7 (dehydrogenase/reductase 7)
- DHRS9 (dehydrogenase/reductase 9)
- DPM1 (dolichyl-phosphate mannosyltransferase subunit 1, catalytic)
- DPM2 (dolichyl-phosphate mannosyltransferase subunit 2, regulatory)
- DPM3 (dolichyl-phosphate mannosyltransferase subunit 3, regulatory)
- FDFT1 (farnesyl-diphosphate farnesyltransferase 1)
- FDPS (farnesyl diphosphate synthase)
- HMGCR (3-hydroxy-3-methylglutaryl-CoA reductase)
- HMGCS1 (3-hydroxy-3-methylglutaryl-CoA synthase 1)
- HMGCS2 (3-hydroxy-3-methylglutaryl-CoA synthase 2)
- HSD17B6 (hydroxysteroid 17-beta dehydrogenase 6)
- IDI1 (isopentenyl-diphosphate delta isomerase 1)
- IDI2 (isopentenyl-diphosphate delta isomerase 2)
- LDLR (low density lipoprotein receptor)
- LIPE (lipase E, hormone sensitive type)
- LPL (lipoprotein lipase)
- LRAT (lecithin retinol acyltransferase)
- LRP1 (LDL receptor related protein 1)
- LRP2 (LDL receptor related protein 2)
- LRP8 (LDL receptor related protein 8)
- LSS (lanosterol synthase)
- MOGAT3 (monoacylglycerol O-acyltransferase 3)
- MVD (mevalonate diphosphate decarboxylase)
- MVK (mevalonate kinase)
- PDSS1 (decaprenyl diphosphate synthase subunit 1)
- PECR (peroxisomal trans-2-enoyl-CoA reductase)
- PLB1 (phospholipase B1)
- PMVK (phosphomevalonate kinase)
- PNLIP (pancreatic lipase)
- PNPLA2 (patatin like domain 2, triacylglycerol lipase)
- PNPLA4 (patatin like domain 4, phospholipase and triacylglycerol lipase)
- RARRES2 (retinoic acid receptor responder 2)
- RBP1 (retinol binding protein 1)
- RBP2 (retinol binding protein 2)
- RBP3 (retinol binding protein 3)
- RBP4 (retinol binding protein 4)
- RDH10 (retinol dehydrogenase 10)
- RDH11 (retinol dehydrogenase 11)
- RDH12 (retinol dehydrogenase 12)
- RDH13 (retinol dehydrogenase 13)
- RDH14 (retinol dehydrogenase 14)
- RDH16 (retinol dehydrogenase 16)
- RDH5 (retinol dehydrogenase 5)
- RDH8 (retinol dehydrogenase 8)
- RETSAT (retinol saturase)
- RGR (retinal G protein coupled receptor)
- RLBP1 (retinaldehyde binding protein 1)
- RPE65 (retinoid isomerohydrolase RPE65)
- SCPEP1 (serine carboxypeptidase 1)
- SDR16C5 (short chain dehydrogenase/reductase family 16C member 5)
- SDR9C7 (short chain dehydrogenase/reductase family 9C member 7)
- SRD5A1 (steroid 5 alpha-reductase 1)
- TTR (transthyretin)
- UGT1A1 (UDP glucuronosyltransferase family 1 member A1)
- UGT1A3 (UDP glucuronosyltransferase family 1 member A3)
- UGT1A7 (UDP glucuronosyltransferase family 1 member A7)
- UGT1A8 (UDP glucuronosyltransferase family 1 member A8)
- UGT1A9 (UDP glucuronosyltransferase family 1 member A9)

GO term: isoprenoid metabolic process
The chemical reactions and pathways involving isoprenoid compounds, isoprene (2-methylbuta-1,3-diene) or compounds containing or derived from linked isoprene (3-methyl-2-butenylene) residues.
Identifier: GO:0006720
Synonyms: isoprenoid metabolism
Parent terms: is a lipid metabolic process
Child terms with annotated genes: terpenoid metabolic process (111); isoprenoid biosynthetic process (29); isoprenoid catabolic process (9); polyprenol metabolic process (3); terpene metabolic process (2)
